microRNA set: S100A1
Species: Homo sapiens
Database: miEAA, NPInter mature

microRNAs (44):
hsa-miR-1178-3p hsa-miR-1182 hsa-miR-1184 hsa-miR-1228-3p hsa-miR-1237-3p hsa-miR-1247-5p hsa-miR-1248 hsa-miR-1268a hsa-miR-1291 hsa-miR-130b-3p hsa-miR-136-3p hsa-miR-147a hsa-miR-1972 hsa-miR-205-3p hsa-miR-214-3p hsa-miR-2278 hsa-miR-26b-3p hsa-miR-2861 hsa-miR-29a-3p hsa-miR-29b-2-5p hsa-miR-29c-3p hsa-miR-3138 hsa-miR-3202 hsa-miR-340-3p hsa-miR-4252
hsa-miR-4267 hsa-miR-4273 hsa-miR-4288 hsa-miR-449b-3p hsa-miR-544b hsa-miR-548s hsa-miR-574-3p hsa-miR-626 hsa-miR-629-3p hsa-miR-632 hsa-miR-646 hsa-miR-647 hsa-miR-657 hsa-miR-661 hsa-miR-671-3p hsa-miR-760 hsa-miR-766-3p hsa-miR-767-3p hsa-miR-769-3p
